Organism: Homo sapiens
Source: Enrichr library PFOCR Pathways 2023
Set type: genes read from a pathway figure of a published paper
Resource: https://pfocr.wikipathways.org/

Genes (9):
- ADAMTS5 (ADAM metallopeptidase with thrombospondin type 1 motif 5)
- MMP3 (matrix metallopeptidase 3)
- ADAMTS4 (ADAM metallopeptidase with thrombospondin type 1 motif 4)
- MMP13 (matrix metallopeptidase 13)
- MMP1A
- BMP2 (bone morphogenetic protein 2)
- SMAD1 (SMAD family member 1)
- MATN3 (matrilin 3)
- MMP1 (matrix metallopeptidase 1)

Set: PMC4849044 F2
Study: PMC4849044
